Organism: Homo sapiens
Source: Enrichr library DisGeNET
Set type: genes associated with a disease
Resource: https://www.disgenet.org

Genes (13):
- FGFR2 (fibroblast growth factor receptor 2)
- FRAS1 (Fraser extracellular matrix complex subunit 1)
- FREM2 (FRAS1 related extracellular matrix 2)
- GRIP1 (glutamate receptor interacting protein 1)
- ITGA8 (integrin subunit alpha 8)
- MKKS (MKKS centrosomal shuttling protein)
- PAX2 (paired box 2)
- PAX3 (paired box 3)
- POR (cytochrome p450 oxidoreductase)
- RET (ret proto-oncogene)
- WNT3 (Wnt family member 3)
- WNT4 (Wnt family member 4)
- WT1 (WT1 transcription factor)

Set: Atresia of vagina
